Phenotype: primitive meninx
Species: Danio rerio
Database: ZFIN single-gene phenotypes, by affected structure or process
Description: The vascularized fibrous sheath that surrounds the central nervous system.
Identifier: ZFA:0001355
Synonyms: meninges; meninx primitiva
Parent terms: is a anatomical entity; is a multi-tissue structure; part of nervous system
Child terms with annotated genes: tela chorioidea (2)
Aspect: zebrafish anatomy

Genes whose perturbation gives this phenotype (1):
- ccdc57 (coiled-coil domain containing 57): (distended) ccdc57<ouc2034/ouc2034> ZDB-PUB-230303-42

Further genes annotated to more specific terms (2):
- mib1 (MIB E3 ubiquitin protein ligase 1)
- smo (smoothened, frizzled class receptor)
